Transcription factor: ZNF317 (zinc finger protein 317)
Species: Homo sapiens
Database: ChEA3 tissue library, upper GI
Content: genes co-expressed with the factor in samples of this tissue

Co-expressed genes (300):
SPTSSB, RP11-466F5.9, RP11-290L7.3, PPIAP13, GDPD4, RP11-299H22.3, RPS3AP23, RP11-45P15.2, RPL14P3, RP11-508N12.3, C16orf78, RPL30P3, SNRPD2P1, Z83313.1, AC011742.5, USP9YP12, RP11-468H14.1, RPL17P3, RP11-158I3.1, SOCS5P2, SLC13A1, HMGB1P37, OR1N2, LRRC72, CTC-209L16.1,
C18orf63, LL0XNC01-116E7.5, EEF1A1P17, RPSAP10, RP4-535B20.2, EEF1B2P4, AC005019.2, ZNF469, SLC12A3, NT5C3AP1, ADNP2, RP11-864G5.1, ACTR3BP2, RPL23AP49, RP11-356O24.1, RPL21P71, RP11-175P13.3, MROH9, NIPSNAP2, RPL7P24, LRRC55, APOBEC4, USP9YP30, TMPRSS15, STAP1,
HLA-DOA, RP11-1267H10.2, TMEM248, SYNPR, PUS7, RPL26P35, RPL31P28, CTAGE7P, RP11-705C15.2, RP11-122G18.7, TMC8, TNRC18P2, PEDS1-UBE2V1, DPPA2, CHAMP1, LSM10, GRIK4, HRG, HSP90AA2P, RP11-550F7.1, AC092155.1, SHOX2, VPS26B, NR0B2, RTL8B,
RP11-3K24.1, TFCP2, RPL7AP33, KAT8, RP3-334F4.2, LHFPL3, OR7A5, PWP2, ZNF8-ERVK3-1, TTPAL, DMRT1, PHOSPHO2, B3GALNT1P1, EEF1A1P8, AC005363.9, NPM1P18, PDIA5, RP11-6K23.1, WNT9A, RP11-330L19.2, CCDC137, CDK5RAP1, SCRT2, SSH1, PCDHB15,
PDIA6, AXDND1, RP11-313E4.1, SUCLA2P1, MTCYBP4, RPS15AP40, RGS20, CNOT7P2, RP11-571F15.2, GLP2R, CTD-2182N23.1, IGF2BP3, MANBA, TCN2, NIPAL4, PTPRVP, APAF1, DDX50, RP1-152L7.8, TRBC2, POC1B-GALNT4, RP13-585F24.1, GTPBP6, DPH1, GS1-184P14.2,
SPCS2P1, BFSP1, DDX54, WNT7A, THRB, RP11-407P2.1, CTSA, LIMA1, FOLR1, HSPA4, CTD-2666L21.2, PCDHGA9, RPGRIP1, RP4-673D20.6, RP11-717K11.2, CATSPER3, RPL21P136, BTBD3, CDC42SE1, NAE1, DNAJC7, PLCB4, RPSAP49, FHL3, CXorf49,
CXorf49B, ZNF614, PDE1C, FEZF1, MB21D2, GNA14, EVA1A, HSF4, CCT4P2, RGS17P1, GPATCH4, F8A3, VTI1A, ICE1, STX8, RPL7P6, ZNF675, U2AF2, CDH18, CALN1, RP11-14C10.2, NTS, RPSAP26, ZNF615, GOLGA6L22,
RP11-432B6.3, ACBD4, IFNW1, RBAK, SPDEF, COL9A1, RP11-301G23.1, ZNF578, PHF10, TMEM132A, CTB-134H23.3, ABCC9, ATP9B, ANP32BP3, GPR153, ZNRF3, HYDIN2, ZDHHC16, RP11-5P22.1, AC008914.1, GNB3, H2AC19, ENTPD6, CYBC1, LMO2,
RP5-1022E24.6, TAP2, CFAP77, MRTFB, HMG20A, DAGLB, FAR2P1, KB-67B5.12, C2orf72, MED12, ZC3H18, CBL, MCOLN3, LRRC3B, MCHR2, TIMM50, FAM218A, ZBTB26, USH2A, TXNL4B, STAG2, UBE3C, MOB4, DNAJC10, ZDHHC23,
APOC4-APOC2, GPR85, SPP2, TGFB2, FGF12, PDGFA, GSK3A, GEMIN6, SETD7, MVP, SRSF6, CBLL1, ZNF18, B4GALT1, RP4-706A16.3, USP12, GUSB, MMP7, MZB1, SMIM11B, AIMP2, EVC2, PNMT, CCDC141, RPL12P30,
ALG9, EDAR, RP11-574M7.1, RASSF10, ANKRD20A4P, MOB3A, RP11-618P17.4, TSPAN31, KARS1P3, COL20A1, RPL7P23, PPP1R15B, COL8A1, ATP5F1A, RP11-476B13.2, STYXL1, DUSP9, CTD-2290C23.2, OTUB2, MZT2A, RP11-745O10.4, HPN, CTA-351J1.1, PITPNB, TNNT1,
WWP2, PTGES3L, MIX23, YOD1, RP4-539M6.19, METTL2B, SPATA32, DNAAF3, NDOR1, RASGEF1A, ZNF668, ITGB8, TM4SF5, CNBP, PPP2R2A, ANXA7, KCNN1, DDOST, KLF16, PIGT, BMP8B, PEX16, FNDC4, ATP13A1, AC005086.1
